microRNA set: intrinsic apoptotic signaling pathway in response to hypoxia
Species: Homo sapiens
Database: miEAA, miRPathDB GO Biological process mature

microRNAs (4):
- hsa-miR-34a-5p
- hsa-miR-27a-3p
- hsa-miR-125a-5p
- hsa-miR-27b-3p
